Phenotype: cleavage furrow formation
Species: Danio rerio
Database: ZFIN single-gene phenotypes, by affected structure or process
Description: Generation of the cleavage furrow, a shallow groove in the cell surface near the old metaphase plate that marks the site of cytokinesis. This process includes the recruitment and localized activation of signals such as RhoA at the site of the future furrow to ensure that furrowing initiates at the correct site in the cell.
Identifier: GO:0036089
Parent terms: is a cytokinetic process; is a plasma membrane invagination; part of cytoskeleton-dependent cytokinesis
Aspect: biological process

Genes whose perturbation gives this phenotype (1):
- ybx1 (Y box binding protein 1): (decreased occurrence) ybx1<tsu3d5i/+> (TU) ZDB-PUB-180824-2
